CAMK1G (Homo sapiens): relations recorded in MSigDB transcription factor motif sets

CAMK1G has its expression controlled by MAZ; PBX1; PITX2; SOX5; SRY.